# CSNK1G3

Organism: Homo sapiens
Source: miEAA, NPInter mature

microRNAs (26):
- hsa-miR-1285-3p
- hsa-miR-624-3p
- hsa-miR-34c-3p
- hsa-miR-380-3p
- hsa-miR-612
- hsa-miR-4306
- hsa-miR-101-3p
- hsa-miR-1278
- hsa-miR-1279
- hsa-miR-3192-5p
- hsa-miR-3118
- hsa-miR-449a
- hsa-miR-3123
- hsa-miR-185-3p
- hsa-miR-455-3p
- hsa-miR-2054
- hsa-miR-943
- hsa-miR-3164
- hsa-miR-134-5p
- hsa-miR-137-3p
- hsa-miR-449b-3p
- hsa-miR-132-3p
- hsa-miR-326
- hsa-miR-330-3p
- hsa-miR-2053
- hsa-miR-34a-3p
